Therapeutic Target Database, clinical trial target

Drugs by highest clinical status
Phase 1: CMV glycoprotein B subunit vaccine

Function: Viral ligand for CD209/DC-SIGN. This interaction allows capture of viral particles by dendritic (DCs) cells and subsequent virus transmission to permissive cells. DCs are professional antigen presenting cells, critical for host immunity by inducing specific immune responses against a broad variety of pathogens. They act as sentinels in various tissues where they entrap pathogens and convey them to local lymphoid tissue or lymph node for establishment of immunity. CMV subverts the migration properties of dendritic cells to gain access to target organs or susceptible cells.
Class: Hepacivirus polyprotein
Synonyms: gB; Envelope glycoprotein B
Gene: CMV gB
Target: Cytomegalovirus Glycoprotein B (CMV gB)
